Luminal cell, Breast, Breast Cancer
Mus musculus, CellMarker 2.0

Cell Ontology: CL:0002235
Papers: s-SHIP Promoter Expression Identifies Mouse Mammary Cancer Stem Cells. Stem cell reports 2019 (PMID 31204299) | SET Domain-Containing Protein 4 Epigenetically Controls Breast Cancer Stem Cell Quiescence. Cancer research 2019 (PMID 31308046) | Heterotypic cell-cell communication regulates glandular stem cell multipotency. Nature 2020 (PMID 32848220) | Aging-Associated Alterations in Mammary Epithelia and Stroma Revealed by Single-Cell RNA Sequencing. Cell reports 2020 (PMID 33378681) | Dissecting the heterogeneity and tumorigenesis of BRCA1 deficient mammary tumors via single cell RNA sequencing. Theranostics 2021 (PMID 34815798)
Tissue: Breast
Condition: Breast Cancer

Marker genes (17):
- ALDH-1: review (PMID 31308046)
- Cited1 (Cbp/p300-interacting transactivator with Glu/Asp-rich carboxy-terminal domain 1): experiment (PMID 33378681)
- Csn3 (casein kappa): experiment (PMID 33378681)
- Elf5 (E74-like factor 5): experiment (PMID 33378681)
- Esr1 (estrogen receptor 1 (alpha)): experiment (PMID 33378681)
- Krt18 (keratin 18): experiment (PMID 34815798)
- Krt8 (keratin 8): reported as K8; experiment (PMID 31204299, 32848220, 34815798)
- Ltf (lactotransferrin): experiment (PMID 33378681)
- Mfge8 (milk fat globule EGF and factor V/VIII domain containing): experiment (PMID 33378681)
- Nanog (Nanog homeobox): review (PMID 31308046)
- Pgr (progesterone receptor): experiment (PMID 33378681)
- Pou5f1 (POU domain, class 5, transcription factor 1): reported as Oct4; review (PMID 31308046)
- Prlr (prolactin receptor): experiment (PMID 33378681)
- Prom1 (prominin 1): experiment (PMID 33378681)
- Sox2 (SRY (sex determining region Y)-box 2): review (PMID 31308046)
- Trf (transferrin): experiment (PMID 33378681)
- Wfdc18 (WAP four-disulfide core domain 18): experiment (PMID 33378681)
